GO0031340 positive regulation of vesicle fusion
Homo sapiens, miEAA, miRWalk GO mature

microRNAs (12):
hsa-miR-124-3p, hsa-miR-26b-5p, hsa-miR-155-5p, hsa-miR-449c-5p, hsa-miR-769-3p, hsa-miR-30a-5p, hsa-miR-335-5p, hsa-miR-1-3p, hsa-miR-132-3p, hsa-miR-146b-5p, hsa-miR-10a-5p, hsa-miR-196a-5p
